microRNA set: GO0045778 positive regulation of ossification
Species: Homo sapiens
Database: miEAA, miRWalk GO mature

microRNAs (25):
- hsa-miR-26a-5p
- hsa-miR-141-3p
- hsa-miR-378a-3p
- hsa-miR-877-5p
- hsa-miR-7-5p
- hsa-miR-186-5p
- hsa-miR-375-3p
- hsa-miR-16-5p
- hsa-miR-30a-5p
- hsa-miR-335-5p
- hsa-miR-122-5p
- hsa-miR-339-5p
- hsa-miR-628-3p
- hsa-miR-155-5p
- hsa-miR-302a-3p
- hsa-miR-128-3p
- hsa-miR-106b-3p
- hsa-miR-320a-3p
- hsa-miR-26b-5p
- hsa-miR-92a-3p
- hsa-miR-21-5p
- hsa-miR-221-3p
- hsa-miR-148b-3p
- hsa-miR-940
- hsa-miR-744-5p
